# proteasome-mediated ubiquitin-dependent protein catabolic process

Organism: Homo sapiens
Source: miEAA, miRPathDB GO Biological process mature

microRNAs (23):
- hsa-miR-100-5p
- hsa-miR-106b-5p
- hsa-miR-155-5p
- hsa-miR-15a-5p
- hsa-miR-15b-5p
- hsa-miR-16-5p
- hsa-miR-17-5p
- hsa-miR-18a-5p
- hsa-miR-195-5p
- hsa-miR-200a-3p
- hsa-miR-21-5p
- hsa-miR-223-3p
- hsa-miR-26a-5p
- hsa-miR-30c-5p
- hsa-miR-331-3p
- hsa-miR-34a-5p
- hsa-miR-3616-3p
- hsa-miR-424-5p
- hsa-miR-484
- hsa-miR-497-5p
- hsa-miR-615-3p
- hsa-miR-92a-3p
- hsa-miR-93-5p
